Organism: Homo sapiens
Source: Human Protein Atlas

Genes (324):
- PSCA: (tissue enriched, 3010.1 nTPM)
- KPNA7: (group enriched, 3.4 nTPM)
- IGHV3-48: (tissue enhanced, 380.8 nTPM)
- RAB27A: (tissue enhanced, 114.2 nTPM)
- SLC9A4: (tissue enriched, 50.8 nTPM)
- SPTSSB: (tissue enhanced, 67.0 nTPM)
- TMEM238L: (group enriched, 42.6 nTPM)
- TOX3: (tissue enhanced, 19.1 nTPM)
- ATP4A: (tissue enriched, 780.3 nTPM)
- MCIDAS: (tissue enhanced, 1.1 nTPM)
- GIPR: (tissue enhanced, 21.4 nTPM)
- SLC9A3: (tissue enhanced, 47.2 nTPM)
- UGT1A10: (tissue enhanced, 30.9 nTPM)
- GKN2: (tissue enriched, 4351.2 nTPM)
- BACE2: (tissue enhanced, 21.6 nTPM)
- LBX2: (group enriched, 3.0 nTPM)
- PRR15 (proline rich 15): (tissue enhanced, 46.5 nTPM)
- GKN1: (tissue enriched, 35310.8 nTPM)
- IGKV3-7: (tissue enhanced, 9.6 nTPM)
- DAZ4: (group enriched, 24.4 nTPM)
- GALNT3: (tissue enhanced, 73.0 nTPM)
- TRIM74: (tissue enhanced, 10.6 nTPM)
- MYH13: (tissue enhanced, 1.5 nTPM)
- FAM3B: (tissue enhanced, 108.3 nTPM)
- TPH1: (group enriched, 14.5 nTPM)
- XYLT2: (tissue enriched, 85.0 nTPM)
- ESRRG (estrogen related receptor gamma): (tissue enhanced, 33.1 nTPM)
- IGHV3-53: (group enriched, 40.9 nTPM)
- CYP2S1: (group enriched, 113.5 nTPM)
- MUC5AC: (tissue enriched, 174.8 nTPM)
- GOLM1 (golgi membrane protein 1): (tissue enhanced, 374.5 nTPM)
- KCNQ1: (tissue enhanced, 96.3 nTPM)
- TFF2: (tissue enriched, 6462.6 nTPM)
- SST: (group enriched, 416.6 nTPM)
- MUCL3: (tissue enriched, 191.8 nTPM)
- FBXL13: (tissue enhanced, 4.8 nTPM)
- XK: (tissue enhanced, 10.9 nTPM)
- TRIM31: (group enriched, 5.6 nTPM)
- FA2H: (group enriched, 57.6 nTPM)
- A4GNT: (tissue enriched, 22.3 nTPM)
- IGKV1D-37: (tissue enhanced, 14.2 nTPM)
- IGLV3-19 (immunoglobulin lambda variable 3-19): (tissue enhanced, 1165.5 nTPM)
- TMPRSS2: (tissue enhanced, 138.0 nTPM)
- ALDH3A1: (tissue enhanced, 212.1 nTPM)
- IGHV3OR16-8: (tissue enhanced, 32.0 nTPM)
- HTR1B: (group enriched, 4.7 nTPM)
- SLC26A9: (group enriched, 32.0 nTPM)
- IGHV3-30: (group enriched, 538.1 nTPM)
- NKX6-3: (group enriched, 26.5 nTPM)
- CAPN9: (tissue enhanced, 56.9 nTPM)
- PGA3: (tissue enriched, 63357.7 nTPM)
- TRNP1: (tissue enhanced, 117.5 nTPM)
- RAB27B: (tissue enhanced, 41.7 nTPM)
- PGA5: (tissue enriched, 35793.5 nTPM)
- GALNT7: (tissue enhanced, 61.9 nTPM)
- FOXA2: (tissue enhanced, 29.3 nTPM)
- IGLV1-40: (tissue enhanced, 1210.3 nTPM)
- ST6GALNAC1: (tissue enhanced, 61.3 nTPM)
- TRAJ29: (tissue enhanced, 3.5 nTPM)
- LRRC31: (tissue enhanced, 9.5 nTPM)
- EPS8L3: (group enriched, 47.9 nTPM)
- TRBJ2-5: (group enriched, 6.2 nTPM)
- IGHV3OR16-9: (tissue enhanced, 70.9 nTPM)
- IGKV3D-11: (tissue enhanced, 26.1 nTPM)
- CLDN18: (group enriched, 684.2 nTPM)
- MYMX: (group enriched, 2.2 nTPM)
- POU2AF1: (group enriched, 37.8 nTPM)
- SDCBP2: (tissue enhanced, 96.0 nTPM)
- JCHAIN: (tissue enhanced, 5567.4 nTPM)
- IGHV2-5: (tissue enhanced, 665.2 nTPM)
- GCNT4: (tissue enhanced, 17.5 nTPM)
- TMEM92: (tissue enhanced, 10.4 nTPM)
- FUT1: (tissue enhanced, 15.7 nTPM)
- SHH: (tissue enhanced, 9.9 nTPM)
- BAIAP2L1: (tissue enhanced, 55.5 nTPM)
- MBOAT4: (tissue enhanced, 3.5 nTPM)
- IGKV1-8: (group enriched, 17.5 nTPM)
- UNC5CL: (group enriched, 22.3 nTPM)
- IGLV1-44: (tissue enhanced, 493.6 nTPM)
- TPSD1: (tissue enhanced, 20.0 nTPM)
- IGLL5: (tissue enhanced, 290.6 nTPM)
- IGHV7-81: (tissue enhanced, 11.6 nTPM)
- ANXA10: (tissue enriched, 459.0 nTPM)
- IGHV3-38: (tissue enhanced, 5.5 nTPM)
- GAST: (tissue enriched, 9038.0 nTPM)
- IGHV3-33: (tissue enhanced, 1673.0 nTPM)
- IGHV1-45: (tissue enhanced, 16.4 nTPM)
- CLIC6: (group enriched, 126.7 nTPM)
- GPR25: (tissue enriched, 1.8 nTPM)
- SHISAL2B: (group enriched, 2.7 nTPM)
- TRAJ28: (tissue enhanced, 5.9 nTPM)
- AC141272.1: (group enriched, 64.3 nTPM)
- BPIFB1: (group enriched, 483.0 nTPM)
- GCNT1: (group enriched, 36.8 nTPM)
- TMC5: (tissue enhanced, 43.5 nTPM)
- IGLV5-37: (group enriched, 15.5 nTPM)
- NQO1: (tissue enhanced, 493.1 nTPM)
- IGHV3OR16-17: (tissue enhanced, 11.0 nTPM)
- BCAS1 (brain enriched myelin associated protein 1): (tissue enhanced, 150.9 nTPM)
- ERLN: (tissue enhanced, 31.3 nTPM)
- NMUR2 (neuromedin U receptor 2): (tissue enhanced, 1.0 nTPM)
- IGLV4-69: (group enriched, 268.9 nTPM)
- LYPD6B: (tissue enhanced, 39.2 nTPM)
- RFLNA: (tissue enriched, 89.4 nTPM)
- ADAM28: (group enriched, 103.8 nTPM)
- MYRF: (tissue enhanced, 47.8 nTPM)
- CBLIF: (tissue enriched, 1485.0 nTPM)
- IGLJ7: (tissue enhanced, 14.5 nTPM)
- LHX5 (LIM homeobox 5): (group enriched, 1.3 nTPM)
- GRP: (tissue enhanced, 11.4 nTPM)
- LGALS9B: (tissue enhanced, 29.1 nTPM)
- SYTL5: (tissue enhanced, 11.4 nTPM)
- RASEF (RAS and EF-hand domain containing): (tissue enhanced, 38.1 nTPM)
- POSTN: (tissue enhanced, 165.0 nTPM)
- KCNE2: (tissue enriched, 299.1 nTPM)
- C1orf116: (tissue enhanced, 55.4 nTPM)
- IGKV3D-15: (group enriched, 82.0 nTPM)
- IGLJ1: (group enriched, 38.0 nTPM)
- IGLJ5: (tissue enhanced, 1.6 nTPM)
- IGHV3-20: (tissue enhanced, 115.1 nTPM)
- IGLJ3 (immunoglobulin lambda joining 3): (group enriched, 435.4 nTPM)
- GPR142: (tissue enhanced, 1.7 nTPM)
- MECOM: (tissue enhanced, 69.2 nTPM)
- IGKJ1 (immunoglobulin kappa joining 1): (group enriched, 2293.1 nTPM)
- DUSP4: (tissue enhanced, 30.5 nTPM)
- TRAJ22: (group enriched, 6.2 nTPM)
- CCKAR (cholecystokinin A receptor): (group enriched, 15.6 nTPM)
- CA9: (tissue enriched, 293.9 nTPM)
- SMIM22: (tissue enhanced, 156.9 nTPM)
- IHH (Indian hedgehog signaling molecule): (group enriched, 14.1 nTPM)
- SLC5A5: (group enriched, 55.5 nTPM)
- RFX6: (group enriched, 6.1 nTPM)
- GALNT6 (polypeptide N-acetylgalactosaminyltransferase 6): (tissue enhanced, 59.0 nTPM)
- IGLV3-12: (tissue enhanced, 7.7 nTPM)
- IGHJ1: (group enriched, 245.5 nTPM)
- ELAPOR1 (endosome-lysosome associated apoptosis and autophagy regulator 1): (tissue enhanced, 83.2 nTPM)
- IGHV4-61: (tissue enhanced, 134.4 nTPM)
- GPR155: (tissue enhanced, 49.6 nTPM)
- F2RL1: (tissue enhanced, 41.6 nTPM)
- KCNK16: (group enriched, 9.8 nTPM)
- IGLC7: (tissue enhanced, 106.7 nTPM)
- SLC60A1: (group enriched, 125.1 nTPM)
- BCL2L15: (tissue enhanced, 17.4 nTPM)
- STYK1: (tissue enhanced, 16.5 nTPM)
- CYSTM1: (tissue enhanced, 1242.2 nTPM)
- LGALS9C: (tissue enhanced, 10.8 nTPM)
- CAPN8: (tissue enriched, 274.8 nTPM)
- LIPF: (tissue enriched, 35389.5 nTPM)
- MYEOV: (tissue enhanced, 5.7 nTPM)
- CIST1: (tissue enhanced, 1.4 nTPM)
- IGKV1D-43: (tissue enhanced, 3.4 nTPM)
- ONECUT3: (tissue enhanced, 4.1 nTPM)
- SLC9A1: (tissue enhanced, 62.3 nTPM)
- PALM3: (tissue enhanced, 29.4 nTPM)
- FEV: (tissue enhanced, 3.0 nTPM)
- IGKV1-39: (group enriched, 78.0 nTPM)
- ATP4B: (tissue enriched, 1001.8 nTPM)
- ERN2: (group enriched, 49.0 nTPM)
- SLC44A4: (tissue enhanced, 79.1 nTPM)
- IGHV3-23: (tissue enhanced, 995.6 nTPM)
- CLDN23: (tissue enhanced, 14.8 nTPM)
- POU2AF2 (POU class 2 homeobox associating factor 2): (tissue enhanced, 2.9 nTPM)
- IGKV1D-33: (group enriched, 21.5 nTPM)
- B4GALNT3 (beta-1,4-N-acetyl-galactosaminyltransferase 3): (tissue enhanced, 57.6 nTPM)
- OASL: (tissue enhanced, 21.0 nTPM)
- TMPRSS3: (tissue enhanced, 13.7 nTPM)
- IGHV3OR16-10: (tissue enhanced, 8.2 nTPM)
- BCL2L14: (tissue enhanced, 8.8 nTPM)
- GALNT4: (tissue enhanced, 29.9 nTPM)
- IGKV2D-30: (tissue enhanced, 20.9 nTPM)
- IGHA1: (group enriched, 6273.4 nTPM)
- CAPN13: (tissue enhanced, 26.9 nTPM)
- SSTR1: (tissue enhanced, 20.5 nTPM)
- DAZ2 (deleted in azoospermia 2): (group enriched, 5.0 nTPM)
- TSPAN8: (tissue enhanced, 595.5 nTPM)
- IGKJ3 (immunoglobulin kappa joining 3): (tissue enhanced, 600.1 nTPM)
- IGLV3-9 (immunoglobulin lambda variable 3-9): (tissue enhanced, 110.1 nTPM)
- IGKJ2 (immunoglobulin kappa joining 2): (tissue enhanced, 1382.5 nTPM)
- SRMS: (tissue enhanced, 2.1 nTPM)
- IGHV3-49: (tissue enhanced, 171.2 nTPM)
- DRD5: (group enriched, 4.2 nTPM)
- IGHV3OR16-12: (group enriched, 9.2 nTPM)
- GSDMB: (tissue enhanced, 44.7 nTPM)
- HPGD: (tissue enhanced, 222.0 nTPM)
- IGHV3-35: (group enriched, 15.7 nTPM)
- IGLV3-10: (tissue enhanced, 271.5 nTPM)
- FUT9: (group enriched, 21.8 nTPM)
- FSIP2 (fibrous sheath interacting protein 2): (group enriched, 2.4 nTPM)
- IL17REL: (group enriched, 1.7 nTPM)
- GPER1: (tissue enhanced, 40.9 nTPM)
- MIA: (tissue enhanced, 61.9 nTPM)
- CTSE: (tissue enriched, 1103.2 nTPM)
- TRBJ2-6: (tissue enhanced, 10.0 nTPM)
- TJP3: (tissue enhanced, 25.5 nTPM)
- CCL11: (tissue enhanced, 33.1 nTPM)
- ACSM6: (tissue enhanced, 1.5 nTPM)
- AKR7L: (group enriched, 23.5 nTPM)
- IGLC3: (tissue enhanced, 3884.7 nTPM)
- IGKV1-33: (tissue enhanced, 585.3 nTPM)
- GHRL: (tissue enriched, 356.3 nTPM)
- DDX60: (tissue enhanced, 38.5 nTPM)
- GALNT12: (tissue enhanced, 51.7 nTPM)
- IGLV3-1: (tissue enhanced, 1371.6 nTPM)
- CXCL17: (group enriched, 338.0 nTPM)
- TMEM171: (group enriched, 26.1 nTPM)
- CCKBR: (group enriched, 41.3 nTPM)
- IGHV2-70 (immunoglobulin heavy variable 2-70): (group enriched, 472.0 nTPM)
- C9orf152: (tissue enhanced, 31.6 nTPM)
- RASSF6: (tissue enhanced, 33.0 nTPM)
- TFF1: (tissue enriched, 7508.8 nTPM)
- IGHV3-11: (tissue enhanced, 194.3 nTPM)
- IGHV1-69D: (tissue enhanced, 929.5 nTPM)
- LOC128092248: (tissue enhanced, 1.0 nTPM)
- IGHD3-9: (tissue enhanced, 4.3 nTPM)
- IGKV3D-7: (tissue enhanced, 4.2 nTPM)
- VILL: (group enriched, 82.4 nTPM)
- FRMD1 (FERM domain containing 1): (tissue enhanced, 13.7 nTPM)
- PTPRH: (tissue enhanced, 22.3 nTPM)
- IGLV7-46: (tissue enhanced, 235.9 nTPM)
- IGLV7-43: (tissue enhanced, 109.1 nTPM)
- FOXQ1: (tissue enhanced, 101.2 nTPM)
- AKR7A3: (tissue enhanced, 305.6 nTPM)
- SULT1B1: (tissue enhanced, 42.1 nTPM)
- GPX2: (tissue enhanced, 346.0 nTPM)
- PGA4: (tissue enriched, 131038.6 nTPM)
- TAAR1 (trace amine associated receptor 1): (tissue enriched, 4.7 nTPM)
- NBPF12: (tissue enhanced, 40.6 nTPM)
- IGLV4-3: (group enriched, 27.2 nTPM)
- CA2: (tissue enhanced, 1046.9 nTPM)
- TRAJ53: (tissue enhanced, 2.4 nTPM)
- PIK3C2G: (tissue enhanced, 20.4 nTPM)
- SLAMF7: (tissue enhanced, 32.1 nTPM)
- ANKRD22: (tissue enhanced, 28.4 nTPM)
- IGHV4-28: (group enriched, 28.9 nTPM)
- LYZ: (tissue enhanced, 8449.1 nTPM)
- IGLC1: (tissue enhanced, 2196.9 nTPM)
- IGHV3-15: (group enriched, 109.1 nTPM)
- IGLV2-23: (tissue enhanced, 632.1 nTPM)
- KCNE3: (tissue enhanced, 53.0 nTPM)
- TRAJ52: (tissue enhanced, 4.6 nTPM)
- CHIA: (tissue enriched, 339.8 nTPM)
- LGALS9: (tissue enhanced, 82.6 nTPM)
- REP15: (group enriched, 72.9 nTPM)
- IGKJ5: (group enriched, 889.3 nTPM)
- GALNT5: (tissue enhanced, 12.1 nTPM)
- FOXA3: (group enriched, 34.8 nTPM)
- IGKJ4: (tissue enhanced, 1888.0 nTPM)
- SULT1C2: (group enriched, 154.3 nTPM)
- PERCC1: (tissue enhanced, 1.5 nTPM)
- IGLV1-36: (tissue enhanced, 114.9 nTPM)
- LIPH: (tissue enhanced, 45.5 nTPM)
- IGKV2-30: (tissue enhanced, 303.7 nTPM)
- IGLV1-50 (immunoglobulin lambda variable 1-50 (non-functional)): (tissue enhanced, 19.1 nTPM)
- MUC6: (group enriched, 397.1 nTPM)
- FER1L6: (tissue enriched, 40.7 nTPM)
- MMP1: (tissue enhanced, 44.2 nTPM)
- IGLC2 (immunoglobulin lambda constant 2): (tissue enhanced, 10196.8 nTPM)
- IGHV2OR16-5: (group enriched, 4.9 nTPM)
- IGLV10-54: (group enriched, 182.8 nTPM)
- MUC1: (tissue enhanced, 998.2 nTPM)
- IGLV3-25: (tissue enhanced, 955.0 nTPM)
- IGHD3-22: (tissue enhanced, 2.9 nTPM)
- ZSCAN4: (tissue enhanced, 2.4 nTPM)
- AMTN: (tissue enhanced, 6.9 nTPM)
- IGKV1-9: (tissue enhanced, 266.7 nTPM)
- GPRC5C: (tissue enhanced, 180.1 nTPM)
- SYTL2: (tissue enhanced, 118.9 nTPM)
- LHFPL7: (tissue enhanced, 3.2 nTPM)
- FAM177B: (tissue enriched, 42.6 nTPM)
- ACER2: (group enriched, 58.3 nTPM)
- ANO7: (group enriched, 26.9 nTPM)
- IGHV3-43: (tissue enhanced, 296.0 nTPM)
- GMDS: (tissue enhanced, 91.7 nTPM)
- IGHV1OR21-1 (immunoglobulin heavy variable 1/OR21-1 (non-functional)): (tissue enhanced, 3.2 nTPM)
- EPN3: (tissue enhanced, 34.7 nTPM)
- KCNK10 (potassium two pore domain channel subfamily K member 10): (tissue enhanced, 2.5 nTPM)
- HNF1A: (group enriched, 3.6 nTPM)
- C13orf46 (chromosome 13 open reading frame 46): (tissue enhanced, 6.1 nTPM)
- S100P: (group enriched, 1640.9 nTPM)
- UPK1B (uroplakin 1B): (tissue enhanced, 31.9 nTPM)
- MST1R: (tissue enhanced, 25.5 nTPM)
- PTGDR2: (tissue enhanced, 8.8 nTPM)
- COL2A1: (group enriched, 11.6 nTPM)
- VSIG2: (tissue enriched, 584.2 nTPM)
- SOX21: (group enriched, 33.1 nTPM)
- IGHV1OR15-9: (group enriched, 7.8 nTPM)
- KRT8: (tissue enhanced, 768.4 nTPM)
- ENSG00000291313: (tissue enhanced, 1.3 nTPM)
- IGLJ2: (tissue enhanced, 200.4 nTPM)
- IGHV2-70D: (tissue enhanced, 44.2 nTPM)
- BARX1: (tissue enriched, 158.3 nTPM)
- TRIM50 (tripartite motif containing 50): (group enriched, 46.0 nTPM)
- IGLV2-14: (tissue enhanced, 2378.3 nTPM)
- PRR15L: (tissue enhanced, 80.1 nTPM)
- UCN3: (group enriched, 3.2 nTPM)
- SACK1E: (tissue enhanced, 35.3 nTPM)
- B3GNT6: (group enriched, 23.5 nTPM)
- AGR2: (tissue enhanced, 1323.9 nTPM)
- SLC9A2: (tissue enhanced, 24.9 nTPM)
- B3GNT3: (tissue enhanced, 40.7 nTPM)
- PGC: (tissue enriched, 57583.8 nTPM)
- SMIM38: (tissue enriched, 33.4 nTPM)
- FUT2: (tissue enhanced, 27.2 nTPM)
- ARL14: (tissue enhanced, 72.9 nTPM)
- PLA2G10: (tissue enhanced, 39.5 nTPM)
- VWA2: (tissue enhanced, 8.1 nTPM)
- TRPA1: (tissue enhanced, 9.7 nTPM)
- IGHJ4: (group enriched, 424.7 nTPM)
- PSAPL1: (group enriched, 36.4 nTPM)
- TAFA4: (group enriched, 4.6 nTPM)
- VSIG1: (tissue enriched, 182.7 nTPM)
- CYP2C18: (tissue enhanced, 63.5 nTPM)
- IGLV1-47: (tissue enhanced, 588.0 nTPM)
- IGHV3OR15-7: (tissue enhanced, 1.7 nTPM)
- GALE: (tissue enhanced, 115.5 nTPM)
- ADH1C: (group enriched, 538.9 nTPM)
- PDILT: (tissue enriched, 116.9 nTPM)
- TNFRSF17: (tissue enhanced, 23.0 nTPM)
- IGKV1D-39: (tissue enhanced, 2126.1 nTPM)
- GAGE12B: (group enriched, 14.5 nTPM)
- AC233755.2: (tissue enhanced, 87.7 nTPM)
- OVOL2: (tissue enhanced, 7.4 nTPM)
- LAMB3: (tissue enhanced, 69.1 nTPM)
- AKR1B10: (tissue enhanced, 408.0 nTPM)

Gene class: Elevated expression in stomach 1 (tissue)
